Organism: Homo sapiens
Source: Enrichr library OMIM Expanded
Set type: genes associated with a disease
Resource: http://www.omim.org/downloads

Genes (85):
CXCR2, TFAP2A, CREBBP, CTBP1, EP300, LHCGR, GTF2B, CAV3, CGA, BUB1, PIK3R1, MEN1, CSNK2A2, AKAP13, POU2F1, GNAI2, PPP2CA, LHB, HPS6, RELA, TSHR, PTPRU, VIPR1, PTPRK, CDX2,
PTPN13, NCOR2, RGS18, NHERF1, HPS5, DRD2, HNF1B, CRHR1, CREB1, BLOC1S3, DTNBP1, HDAC2, CCND1, THRA, CSNK2A1, ADRB2, AHR, CAV1, TSHB, CEBPA, HPS4, PTK2, IGF1R, FUS, ADCY5,
ARHGEF4, HPS3, STAT3, CDK1, ADCY1, CTNNB1, JAK1, PRKACA, HPS1, GNAS, AXIN2, AIP, DRD1, IQGAP1, HNF4A, NFKB1, APC, JAK2, HNF1A, OPRD1, FOS, GIPC1, HMGA2, ARNT, ADORA2A,
NR2F1, SMAD1, PTGIR, KPNA2, GNAQ, PLAG1, HSP90AA1, PPARA, ADCY2, EGFR

Set: hermansky-pudlak syndrome
